Organism: Mus musculus
Source: Enrichr library miRTarBase 2017
Set type: experimentally supported targets of a microRNA
Resource: http://mirtarbase.mbc.nctu.edu.tw/

Genes (43):
- Als2cl (ALS2 C-terminal like)
- Bicd2 (BICD cargo adaptor 2)
- Btrc (beta-transducin repeat containing protein)
- C19ORF66
- C2ORF68
- Chic1 (cysteine-rich hydrophobic domain 1)
- Cry2 (cryptochrome circadian regulator 2)
- Cytip (cytohesin 1 interacting protein)
- Dkk2 (dickkopf WNT signaling pathway inhibitor 2)
- Dpy19l1 (dpy-19 like C-mannosyltransferase 1)
- Dzank1 (double zinc ribbon and ankyrin repeat domains 1)
- F9 (coagulation factor IX)
- Gadl1 (glutamate decarboxylase-like 1)
- Gata3 (GATA binding protein 3)
- Golga7b (golgin A7B)
- Hhex (hematopoietically expressed homeobox)
- Itgb3 (integrin beta 3)
- Kcnk6 (potassium inwardly-rectifying channel, subfamily K, member 6)
- Kcnt1 (potassium channel, subfamily T, member 1)
- Lancl1 (LanC (bacterial lantibiotic synthetase component C)-like 1)
- Larp1 (La ribonucleoprotein 1, translational regulator)
- Lhx5 (LIM homeobox protein 5)
- Lpl (lipoprotein lipase)
- Mafk (Maf bZIP transcription factor K)
- Mcmdc2 (minichromosome maintenance domain containing 2)
- Mlxip (MLX interacting protein)
- Mylk2 (myosin, light polypeptide kinase 2, skeletal muscle)
- Nf2 (neurofibromin 2)
- Phactr2 (phosphatase and actin regulator 2)
- Plxnb1 (plexin B1)
- Rasd2 (RASD family, member 2)
- Gda (guanine deaminase)
- Smad9 (SMAD family member 9)
- St6galnac6 (ST6 (alpha-N-acetyl-neuraminyl-2,3-beta-galactosyl-1,3)-N-acetylgalactosaminide alpha-2,6-sialyltransferase 6)
- Stambp (STAM binding protein)
- Suds3 (suppressor of defective silencing 3 homolog (S. cerevisiae))
- Tango6 (transport and golgi organization 6)
- Tbx5 (T-box 5)
- Tmem132b (transmembrane protein 132B)
- Tmprss3 (transmembrane protease, serine 3)
- Tyk2 (tyrosine kinase 2)
- UGT2B10
- ZNF780B

Gene list: mmu-miR-1894-5p
